GO term: regulation of cell cycle phase transition
Species: Rattus norvegicus
Database: Gene Ontology annotations
Description: Any process that modulates the frequency, rate or extent of cell cycle phase transition.
Identifier: GO:1901987
Synonyms: cell cycle control; regulation of cell cycle transition
Parent terms: is a regulation of cell cycle process
Regulates: regulates cell cycle phase transition
Child terms with annotated genes: regulation of cell cycle checkpoint (38); negative regulation of cell cycle phase transition (249); positive regulation of cell cycle phase transition (123); regulation of mitotic cell cycle phase transition (320); regulation of meiotic cell cycle phase transition (15); regulation of metaphase/anaphase transition of cell cycle (59); regulation of cell cycle G2/M phase transition (124); regulation of cell cycle G1/S phase transition (179)
Aspect: biological process
Further genes annotated only to more specific terms: 438
Evidence codes: IBA biological aspect of ancestor; IEA electronic annotation; ISO sequence orthology

Genes annotated directly (5):
- Six3 (SIX homeobox 3): involved in, ISO
- Xpc (XPC complex subunit, DNA damage recognition and repair factor): involved in, IEA
- Atad5 (ATPase family, AAA domain containing 5): involved in, IEA
- Cdk5 (cyclin-dependent kinase 5): involved in, IBA
- Dbf4 (DBF4-CDC7 kinase regulatory subunit): involved in, IBA
